# membrane depolarization during atrial cardiac muscle cell action potential

Organism: Sus scrofa
Source: Gene Ontology annotations
Aspect: biological process
Evidence codes: IEA electronic annotation

The process in which atrial cardiac muscle cell membrane potential changes in the depolarizing direction from the negative resting potential towards the positive membrane potential that will be the peak of the action potential.

Genes annotated directly (1):
- CACNA1C (calcium voltage-gated channel subunit alpha1 C): involved in, IEA

Identifier: GO:0098912
Parent terms: is a membrane depolarization during cardiac muscle cell action potential; part of atrial cardiac muscle cell action potential
